Organism: Dictyostelium discoideum
Source: Gene Ontology annotations
Aspect: biological process
Evidence codes: IBA biological aspect of ancestor; IDA direct assay; IEA electronic annotation; IGI genetic interaction; IMP mutant phenotype; TAS traceable author statement

Genes annotated directly (8):
- cofC-2 (hypothetical protein): involved in, IDA PMID:11683919; IEA; IBA
- twfA (A6 family protein kinase): involved in, IBA
- cofF (hypothetical protein): involved in, IBA
- corA (WD-40 repeat-containing protein): acts upstream of or within, IGI with UniProtKB:P54686 (part of phagocytosis) PMID:20506401
- cofA (hypothetical protein): involved in, IDA PMID:26842224; IEA; IBA
- DAip1 (WD40 repeat-containing protein): acts upstream of or within, IMP PMID:10427097; IGI with corA (part of phagocytosis) PMID:20506401 | involved in, IBA
- cofC-1 (hypothetical protein): involved in, IDA PMID:11683919; IEA; IBA
- arcB (actin related protein 2/3 complex, 34 kDa subunit): involved in, TAS PMID:15726806

Genes annotated directly: involved in, IEA; IBA (4):
cofB, cofE, cofD-1, cofD-2

Further genes annotated to more specific terms (1):
sevA

GO term: actin filament depolymerization
Disassembly of actin filaments by the removal of actin monomers from a filament.
Identifier: GO:0030042
Synonyms: actin depolymerization
Parent terms: is a actin polymerization or depolymerization; is a protein depolymerization
Child terms with annotated genes: actin filament fragmentation (1)
